GO term: tetrapyrrole biosynthetic process
Species: Rattus norvegicus
Database: Gene Ontology annotations
Description: The chemical reactions and pathways leading to the formation of tetrapyrroles, natural pigments containing four pyrrole rings joined by one-carbon units linking position 2 of one pyrrole ring to position 5 of the next.
Identifier: GO:0033014
Synonyms: tetrapyrrole anabolism; tetrapyrrole biosynthesis; tetrapyrrole formation; tetrapyrrole synthesis
Parent terms: is a biosynthetic process; is a tetrapyrrole metabolic process
Child terms with annotated genes: porphyrin-containing compound biosynthetic process (27)
Aspect: biological process
Evidence codes: IDA direct assay; IEA electronic annotation; IMP mutant phenotype

Genes annotated directly (1):
- Hmbs (hydroxymethylbilane synthase): involved in, IDA PMID:12127573; IMP PMID:18760440; IDA PMID:6712591; IDA PMID:9344466; 1 more

Genes annotated directly: involved in, IEA (4):
Alad, Alas1, Alas2, Uros

Further genes annotated to more specific terms (22):
Ank1 Cpox Rsad1 Ppox Cox10 Urod Pgrmc1 Tmem14c Flvcr1 Abcg2 Hnf1a Cox15 Tmem14cl1 Spta1 Atp5if1 Sptb Abcb10 Slc11a2 Fxn Abcb6 Fech Ireb2
